Gene set: PRKG1
Organism: Homo sapiens
Source: Harmonizome dataset KEA Substrates of Kinases
Set type: kinase
Association: substrate-kinase associations from low-throughput or high-throughput phosphoproteomics data
Measurement: association by data aggregation
protein kinase, cGMP-dependent, type I. Mammals have three different isoforms of cyclic GMP-dependent protein kinase (Ialpha, Ibeta, and II). These PRKG isoforms act as key mediators of the nitric oxide/cGMP signaling pathway and are important components of many signal transduction processes in diverse cell types. This PRKG1 gene on human chromosome 10 encodes the soluble Ialpha and Ibeta isoforms of PRKG by alternative transcript splicing. A separate gene on human chromosome 4, PRKG2, encodes the membrane-bound PRKG isoform II. The PRKG1 proteins play a central role in regulating cardiovascular and neuronal functions in addition to relaxing smooth muscle tone, preventing platelet aggregation, and modulating cell growth. This gene is most strongly expressed in all types of smooth muscle, platelets, cerebellar Purkinje cells, hippocampal neurons, and the lateral amygdala. Isoforms Ialpha and Ibeta have identical cGMP-binding and catalytic domains but differ in their leucine/isoleucine zipper and autoinhibitory sequences and therefore differ in their dimerization substrates and kinase enzyme activity. [provided by RefSeq, Sep 2011] (NCBI Entrez Gene Database, 5592)
Link: http://www.ncbi.nlm.nih.gov/gene/5592

Genes (112):
RGS2, RIMS2, CRYAB, CHRND, PAK2, CLN3, MAP4K4, GKAP1, CACNA1S, SRSF5, NFATC1, PRKG1, ARFGEF3, HRH1, PPP1R17, AURKB, PDPK1, ITPR1, RAP1GAP2, DNM1, GTF2I, TBXA2R, APC, TRPC3, IRF2BPL,
MIP, SRF, PAK1, ATF2, PFKFB1, INCENP, HSPB6, ABCA1, FHOD1, SLC6A4, BRAF, PPP1R14A, VIM, ADRB2, GABRB1, PLEC, PTS, OSR1, MARK1, CCDC80, CENPA, BAD, PRKCA, GJB1, RYR1,
H2AX, VASP, NELFB, C1QA, PLK1, CD5, DCX, LIPE, AFAP1, TRPC7, KIT, TERT, RHOA, CREB1, PLCB3, PIK3CG, CCNY, PDE5A, GABRR1, IRAG1, RYR2, RPS3P2, ARHGEF7, SON, FGA,
LATS1, ANXA1, SSB, PPP1R12A, AURKC, CRIP2, PHKG1, SF1, NCF1, SPTBN1, SRRM2, CRYAA, MAP1B, SRSF7, TRPC6, MAP3K7, SYN2, CLMN, HSPB1, TTN, RAP1B, CGB3, SEPTIN3, CBL, UFL1,
SRRM1, GNA13, CAST, CFTR, GFAP, MAPT, ZBTB7A, EIF2AK2, SPP1, LASP1, KRT19, DLGAP2
